positive regulation of cell growth involved in cardiac muscle cell development (GO:0061051)
Mus musculus, miEAA, GO Annotations indirect mature

microRNAs (68):
- mmu-let-7b-5p
- mmu-miR-105
- mmu-miR-1195
- mmu-miR-122-5p
- mmu-miR-129-5p
- mmu-miR-1298-5p
- mmu-miR-132-3p
- mmu-miR-133a-3p
- mmu-miR-138-5p
- mmu-miR-146b-5p
- mmu-miR-15a-5p
- mmu-miR-17-5p
- mmu-miR-188-5p
- mmu-miR-1897-5p
- mmu-miR-18a-5p
- mmu-miR-195a-5p
- mmu-miR-199a-5p
- mmu-miR-1a-3p
- mmu-miR-200a-3p
- mmu-miR-204-5p
- mmu-miR-20a-5p
- mmu-miR-217-5p
- mmu-miR-22-3p
- mmu-miR-24-3p
- mmu-miR-26a-5p
- mmu-miR-28b
- mmu-miR-28c
- mmu-miR-298-5p
- mmu-miR-29a-3p
- mmu-miR-29b-3p
- mmu-miR-3057-5p
- mmu-miR-3065-5p
- mmu-miR-3084-3p
- mmu-miR-3089-5p
- mmu-miR-3090-5p
- mmu-miR-30e-5p
- mmu-miR-329-3p
- mmu-miR-340-5p
- mmu-miR-344d-3p
- mmu-miR-344e-3p
- mmu-miR-346-3p
- mmu-miR-34a-5p
- mmu-miR-34b-5p
- mmu-miR-34c-5p
- mmu-miR-362-3p
- mmu-miR-362-5p
- mmu-miR-370-3p
- mmu-miR-410-3p
- mmu-miR-425-5p
- mmu-miR-449a-5p
- mmu-miR-449b
- mmu-miR-449c-5p
- mmu-miR-466i-3p
- mmu-miR-494-3p
- mmu-miR-5107-5p
- mmu-miR-511-5p
- mmu-miR-5130
- mmu-miR-5135
- mmu-miR-590-3p
- mmu-miR-665-3p
- mmu-miR-666-3p
- mmu-miR-669b-5p
- mmu-miR-706
- mmu-miR-709
- mmu-miR-7b-5p
- mmu-miR-804
- mmu-miR-9-5p
- mmu-miR-99b-5p
